Organism: Homo sapiens
Source: miEAA, GO Annotations indirect mature

microRNAs (326):
hsa-let-7b-5p hsa-miR-1-3p hsa-miR-100-5p hsa-miR-106a-5p hsa-miR-106b-5p hsa-miR-107 hsa-miR-1193 hsa-miR-122-5p hsa-miR-1227-3p hsa-miR-124-3p hsa-miR-1248 hsa-miR-1249-5p hsa-miR-1256 hsa-miR-126-5p hsa-miR-1261 hsa-miR-1268a hsa-miR-1268b hsa-miR-1276 hsa-miR-1277-5p hsa-miR-129-5p hsa-miR-1304-3p hsa-miR-1305 hsa-miR-1307-3p hsa-miR-130b-5p hsa-miR-1343-3p
hsa-miR-141-5p hsa-miR-142-3p hsa-miR-142-5p hsa-miR-143-5p hsa-miR-1468-3p hsa-miR-146a-5p hsa-miR-148b-3p hsa-miR-150-5p hsa-miR-1537-5p hsa-miR-155-5p hsa-miR-15a-5p hsa-miR-15b-5p hsa-miR-16-5p hsa-miR-17-3p hsa-miR-17-5p hsa-miR-181a-5p hsa-miR-181b-5p hsa-miR-181c-5p hsa-miR-181d-5p hsa-miR-183-5p hsa-miR-184 hsa-miR-190a-3p hsa-miR-192-5p hsa-miR-193b-3p hsa-miR-195-5p
hsa-miR-197-3p hsa-miR-1976 hsa-miR-19a-3p hsa-miR-19b-3p hsa-miR-200c-3p hsa-miR-203a-3p hsa-miR-205-5p hsa-miR-20a-5p hsa-miR-20b-5p hsa-miR-21-5p hsa-miR-212-5p hsa-miR-214-5p hsa-miR-215-5p hsa-miR-216b-5p hsa-miR-218-5p hsa-miR-2276-3p hsa-miR-2392 hsa-miR-24-3p hsa-miR-25-5p hsa-miR-26a-1-3p hsa-miR-26a-2-3p hsa-miR-26a-5p hsa-miR-26b-5p hsa-miR-300 hsa-miR-31-5p
hsa-miR-3125 hsa-miR-3133 hsa-miR-3135b hsa-miR-3149 hsa-miR-3153 hsa-miR-3169 hsa-miR-3180-5p hsa-miR-3184-3p hsa-miR-3189-3p hsa-miR-32-5p hsa-miR-329-3p hsa-miR-330-3p hsa-miR-335-5p hsa-miR-338-5p hsa-miR-33a-5p hsa-miR-340-5p hsa-miR-342-3p hsa-miR-34a-5p hsa-miR-3609 hsa-miR-361-5p hsa-miR-3612 hsa-miR-3613-3p hsa-miR-3614-5p hsa-miR-362-3p hsa-miR-3650
hsa-miR-3652 hsa-miR-3654 hsa-miR-3667-3p hsa-miR-3675-3p hsa-miR-369-3p hsa-miR-3690 hsa-miR-371b-5p hsa-miR-374a-5p hsa-miR-374b-5p hsa-miR-375-3p hsa-miR-376a-3p hsa-miR-376c-3p hsa-miR-378a-3p hsa-miR-378b hsa-miR-378c hsa-miR-378d hsa-miR-378e hsa-miR-378f hsa-miR-378h hsa-miR-378i hsa-miR-381-3p hsa-miR-3916 hsa-miR-3924 hsa-miR-3925-3p hsa-miR-3938
hsa-miR-410-3p hsa-miR-411-5p hsa-miR-422a hsa-miR-425-3p hsa-miR-4254 hsa-miR-4267 hsa-miR-4268 hsa-miR-4282 hsa-miR-4284 hsa-miR-4302 hsa-miR-4311 hsa-miR-432-5p hsa-miR-4422 hsa-miR-4423-5p hsa-miR-4426 hsa-miR-4430 hsa-miR-4434 hsa-miR-4438 hsa-miR-4448 hsa-miR-4455 hsa-miR-4485-5p hsa-miR-4486 hsa-miR-4505 hsa-miR-4511 hsa-miR-4516
hsa-miR-4519 hsa-miR-4531 hsa-miR-455-5p hsa-miR-4638-5p hsa-miR-4645-5p hsa-miR-4647 hsa-miR-4659a-3p hsa-miR-4659b-3p hsa-miR-4662b hsa-miR-4666a-3p hsa-miR-4673 hsa-miR-4676-5p hsa-miR-4679 hsa-miR-4686 hsa-miR-4687-3p hsa-miR-4709-5p hsa-miR-4715-3p hsa-miR-4718 hsa-miR-4722-3p hsa-miR-4735-5p hsa-miR-4740-5p hsa-miR-4742-3p hsa-miR-4747-5p hsa-miR-4753-3p hsa-miR-4762-5p
hsa-miR-4772-3p hsa-miR-4773 hsa-miR-4775 hsa-miR-4778-3p hsa-miR-4795-3p hsa-miR-4796-3p hsa-miR-4796-5p hsa-miR-4802-5p hsa-miR-4803 hsa-miR-484 hsa-miR-486-3p hsa-miR-488-3p hsa-miR-488-5p hsa-miR-493-3p hsa-miR-4999-5p hsa-miR-5011-5p hsa-miR-502-5p hsa-miR-504-3p hsa-miR-505-3p hsa-miR-505-5p hsa-miR-510-3p hsa-miR-515-5p hsa-miR-518a-5p hsa-miR-5193 hsa-miR-5196-3p
hsa-miR-5196-5p hsa-miR-519d-3p hsa-miR-519e-5p hsa-miR-520a-5p hsa-miR-525-5p hsa-miR-526b-3p hsa-miR-527 hsa-miR-539-5p hsa-miR-545-5p hsa-miR-548a-5p hsa-miR-548ab hsa-miR-548ad-5p hsa-miR-548ae-5p hsa-miR-548ah-5p hsa-miR-548aj-5p hsa-miR-548ak hsa-miR-548am-5p hsa-miR-548ap-5p hsa-miR-548aq-5p hsa-miR-548ar-5p hsa-miR-548as-5p hsa-miR-548au-5p hsa-miR-548aw hsa-miR-548ay-5p hsa-miR-548az-5p
hsa-miR-548b-5p hsa-miR-548bb-5p hsa-miR-548c-5p hsa-miR-548d-5p hsa-miR-548f-5p hsa-miR-548g-5p hsa-miR-548h-5p hsa-miR-548i hsa-miR-548j-5p hsa-miR-548n hsa-miR-548o-5p hsa-miR-548t-5p hsa-miR-548w hsa-miR-548x-5p hsa-miR-548y hsa-miR-5583-3p hsa-miR-5584-5p hsa-miR-559 hsa-miR-5590-3p hsa-miR-5680 hsa-miR-5681a hsa-miR-5687 hsa-miR-5692b hsa-miR-5692c hsa-miR-5693
hsa-miR-5698 hsa-miR-5703 hsa-miR-574-5p hsa-miR-575 hsa-miR-5787 hsa-miR-583 hsa-miR-585-3p hsa-miR-590-3p hsa-miR-6069 hsa-miR-6074 hsa-miR-6083 hsa-miR-615-3p hsa-miR-627-3p hsa-miR-647 hsa-miR-648 hsa-miR-6499-3p hsa-miR-650 hsa-miR-6501-5p hsa-miR-6512-3p hsa-miR-6514-3p hsa-miR-6515-5p hsa-miR-654-3p hsa-miR-660-3p hsa-miR-6720-5p hsa-miR-6727-3p
hsa-miR-6731-3p hsa-miR-6733-5p hsa-miR-6734-3p hsa-miR-6739-5p hsa-miR-6740-3p hsa-miR-6741-3p hsa-miR-6747-3p hsa-miR-6772-3p hsa-miR-6780a-3p hsa-miR-6783-3p hsa-miR-6797-5p hsa-miR-6809-3p hsa-miR-6811-3p hsa-miR-6812-3p hsa-miR-6821-5p hsa-miR-6826-5p hsa-miR-6828-5p hsa-miR-6835-3p hsa-miR-6837-3p hsa-miR-6842-3p hsa-miR-6843-3p hsa-miR-6845-3p hsa-miR-6847-3p hsa-miR-6847-5p hsa-miR-6848-3p
hsa-miR-6856-3p hsa-miR-6858-3p hsa-miR-6859-5p hsa-miR-6867-5p hsa-miR-6868-3p hsa-miR-6872-3p hsa-miR-6875-3p hsa-miR-6881-3p hsa-miR-6890-3p hsa-miR-7151-3p hsa-miR-744-3p hsa-miR-766-3p hsa-miR-7844-5p hsa-miR-7974 hsa-miR-7977 hsa-miR-8070 hsa-miR-877-3p hsa-miR-877-5p hsa-miR-890 hsa-miR-891a-3p hsa-miR-9-5p hsa-miR-92a-3p hsa-miR-92b-3p hsa-miR-93-5p hsa-miR-942-5p
hsa-miR-96-5p

microRNA set: protein kinase C activity (GO:0004697)
